# morphogenesis of follicular epithelium

Organism: Drosophila melanogaster
Source: Gene Ontology annotations
Aspect: biological process
Evidence codes: IMP mutant phenotype

The process in which the anatomical structures of a follicular epithelium are generated and organized.

Genes annotated directly (9):
- Egfr (Epidermal growth factor receptor): involved in, IMP PMID:9504923
- scrib (scribble): involved in, IMP PMID:10884224
- Patj (patj): involved in, IMP PMID:11076972
- jar (jaguar): involved in, IMP PMID:10523504
- brn (brainiac): involved in, IMP PMID:9012507
- dlg1 (discs large 1): involved in, IMP PMID:10884224
- Grasp65 (Grasp65): involved in, IMP PMID:18267086
- egh (egghead): involved in, IMP PMID:9012507
- l(2)gl (lethal (2) giant larvae): involved in, IMP PMID:10884224

Further genes annotated to more specific terms (40):
Abi alien aPKC awd Cbl cher Cip4 Cka crb CSN1b CSN3 CSN4 CSN5 CSN6 CSN7 csw Cul2 Dg Dp grk kug lig loco Mettl3 Nost
orb Parp1 ph-p Raf rin Sce Scm sds22 Shc slmb spoon sqd Src64B sty Vhl

Identifier: GO:0016333
Parent terms: is a morphogenesis of an epithelium
Child terms with annotated genes: establishment or maintenance of polarity of follicular epithelium (29); germ-line cyst encapsulation (18)
